Gene list: REST-18959480-MESC-mouse
Species: Mus musculus (genes given as human orthologs)
Database: Harmonizome dataset ChEA Transcription Factor Binding Site Profiles
Study: PMID:18959480
Set type: transcription factor binding site profile
Association: gene-transcription factor binding site profile associations from low-throughput or high-throughput transcription factor functional studies
Measurement: association by data aggregation

Genes (2317):
AACS, AAR2, AARS2, AASDHPPT, ABCB4, ABCB6, ABCB9, ABCC1, ABCC12, ABCC5, ABCG2, ABHD16A, ABHD4, ABHD5, ABLIM2, ABT1, ABTB3, ACAD11, ACAT2, ACBD5, ACBD6, ACCSL, ACE, ACER3, ACO1,
ACOT1, ACOT2, ACSL6, ACTA1, ACTL6B, ACTN4, ACTR3, ACTR3B, ACVR1, ACVR1B, ACVRL1, ADAM11, ADAM12, ADAM23, ADAM29, ADAM7, ADAMTS13, ADAMTS2, ADAMTS20, ADAP2, ADARB2, ADAT2, ADCK1, ADCY4, ADCY5,
ADCY9, ADCYAP1, ADGRB1, ADGRB3, ADGRG3, ADM, ADPRS, ADRA1A, ADRA2A, ADRA2C, ADRB3, ADRM1, AEBP2, AFAP1L1, AFF1, AFG1L, AGAP1, AGAP2, AGAP3, AGO1, AGO4, AGTPBP1, AGTR1, AHDC1, AHI1,
AHNAK2, AIF1, AIPL1, AK8, AKR1B1, AKR7A2, AKT2, AKT3, ALG2, ALG3, ALK, AMBRA1, AMER3, AMY2B, AMZ2, ANGEL1, ANGPT4, ANGPTL6, ANK1, ANK3, ANKRA2, ANKRD1, ANKRD33B, ANKRD34C, ANKRD40,
ANKS6, ANO4, ANO5, ANP32E, ANXA4, AOC1, AP1B1, AP1G1, AP1S1, AP2M1, AP3B2, AP3D1, APAF1, APBA2, APC2, API5, APLP1, APOM, APOOL, APRT, ARAP1, ARAP3, ARC, ARF4, ARHGAP1,
ARHGAP26, ARHGAP35, ARHGEF1, ARHGEF10L, ARHGEF18, ARHGEF2, ARID1A, ARID5A, ARK2N, ARL4A, ARL6IP6, ARMC7, ARMC8, ARPC1A, ARPC4, ARPP21, ARRB1, ART3, ARTN, ARVCF, ASAP3, ASB1, ASB10, ASB18, ASB3,
ASB8, ASIC1, ASIC2, ASIC3, ASPDH, ASRGL1, ASTN1, ASTN2, ATL1, ATOH1, ATOSB, ATP1A3, ATP23, ATP2B2, ATP2B4, ATP2C1, ATP5MG, ATP5MJ, ATP5PO, ATP6V0A1, ATP6V0E2, ATP6V1B2, ATP6V1H, ATP7B, ATXN10,
ATXN7L1, AVEN, AXIN2, AZI2, AZIN2, B3GNT1, B4GALNT2, B4GALNT4, BABAM2, BACH1, BACH2, BANF2, BARHL1, BARHL2, BATF2, BCAN, BCKDHB, BCL2, BCL3, BCL9, BCO1, BDH1, BDKRB2, BDNF, BEST2,
BHLHE23, BIK, BLCAP, BLNK, BLOC1S4, BLTP3B, BMAL1, BMP2, BMP7, BMPR1B, BNC1, BNIP2, BNIP3, BRD1, BRI3, BRINP2, BRINP3, BRSK2, BSN, BSX, BTBD3, BTBD7, BTBD9, BTG1, BTRC,
BUB3, C10orf53, C11orf87, C11orf91, C14orf180, C14orf39, C16orf78, C18orf54, C19orf25, C19orf67, C1orf216, C1QA, C1QL2, C2CD5, C3orf18, C6orf118, C6orf62, C8orf34, C8orf82, CA1, CA14, CA3, CA4, CABP1, CABP2,
CABP7, CACNA1A, CACNA1B, CACNA1D, CACNA1E, CACNA1G, CACNA1H, CACNA2D2, CACNA2D3, CACNA2D4, CACNG1, CACNG2, CACNG5, CACYBP, CADM1, CADM3, CADPS, CALB1, CALM1, CALM2, CALN1, CAMK1G, CAMK2A, CAMK2B, CAMSAP3,
CAND2, CAPN11, CAPN5, CAPNS1, CAPZA2, CARHSP1, CARMIL2, CARTPT, CASP8AP2, CASP9, CAST, CAVIN4, CBFA2T3, CBLN1, CBLN4, CBY2, CCDC158, CCDC159, CCDC174, CCDC33, CCDC43, CCDC50, CCDC59, CCDC61, CCDC66,
CCDC77, CCDC85B, CCDC91, CCKAR, CCL1, CCL17, CCNC, CCND2, CCNF, CCNH, CCNK, CCNL1, CCNQ, CCR7, CCSER2, CCT8L2, CD177, CD19, CD1D, CD300E, CD37, CD52, CD53, CD86, CDC42EP1,
CDC42EP5, CDC7, CDCA2, CDH12, CDH13, CDH2, CDH20, CDH22, CDH26, CDH3, CDH4, CDH6, CDH7, CDH8, CDHR3, CDK12, CDK18, CDK2AP2, CDK5R1, CDK5R2, CDK5RAP1, CDK8, CDKN1A, CDON, CDYL,
CEACAM1, CELF2, CELF3, CELF4, CELF6, CELSR3, CEMIP, CEP131, CEP68, CEP70, CEP83, CES1, CFAP298, CFAP65, CFP, CHAT, CHCHD3, CHD1L, CHD6, CHGA, CHGB, CHKA, CHL1, CHORDC1, CHPF,
CHRD, CHRM3, CHRM4, CHRNA3, CHRNB2, CHST1, CHST8, CIITA, CIMAP1A, CIMAP1C, CIMAP2, CINP, CIPC, CIT, CITED2, CKAP4, CLBA1, CLEC11A, CLEC4F, CLIP2, CLNK, CLPS, CLRN3, CLSTN2, CLVS1,
CLYBL, CMKLR1, CNGA3, CNNM1, CNNM2, CNOT10, CNOT4, CNPY3, CNRIP1, CNTN2, CNTN3, CNTN6, CNTNAP2, CNTNAP4, COA8, COBL, COL11A1, COL13A1, COL5A3, COL6A6, COL7A1, COMP, COPS2, COPS3, CORO6,
COX10, COX6A2, COX8BP, CPE, CPEB2, CPLX1, CPLX2, CPLX3, CPLX4, CPNE2, CPNE4, CPNE7, CPNE9, CPSF1, CPT1B, CPXM2, CPZ, CRADD, CREG2, CRELD2, CREM, CRH, CRHR1, CRHR2, CRIP2,
CRMP1, CROCC, CRTAC1, CRX, CRY1, CRY2, CRYAA, CRYBA2, CRYBA4, CRYZ, CSF3R, CSMD1, CSNK2A1, CSTF2T, CTBP1, CTDSP1, CTDSP2, CTNNA3, CTNNB1, CTNNBL1, CTNND2, CTTN, CUX2, CWH43, CX3CL1,
CXCL10, CXXC5, CYB5B, CYB5R4, CYB5R5, CYC1, CYGB, CYLD, CYP1B1, CYP24A1, CYP27B1, CYP2E1, CYP3A5, CYP46A1, CYP4F8, CYRIA, DAD1, DAGLA, DALRD3, DAPK1, DAPK2, DBH, DBNDD2, DCAF1, DCLRE1A,
DCP1A, DCP1B, DCUN1D4, DCX, DDAH2, DDX1, DDX20, DDX25, DDX3Y, DDX56, DEF6, DEGS2, DENND2A, DEPDC5, DESI1, DGKG, DGUOK, DHCR7, DHDDS, DHRS7, DHRS7B, DHX32, DHX35, DIABLO, DIAPH3,
DICER1, DIPK2A, DIRAS1, DISP2, DLEU7, DLG4, DLGAP1, DLGAP2, DLGAP3, DLGAP4, DLX4, DMAP1, DMRT1, DMRTA2, DNAAF10, DNAAF11, DNAH11, DNAH8, DNAI1, DNAJA3, DNAJB5, DNAJC18, DNAJC6, DNAJC9, DNASE1L3,
DNER, DNM1, DNM2, DNM3, DNMBP, DNMT3A, DOCK2, DOCK4, DOK5, DOT1L, DPF2, DPH2, DPP10, DPP6, DPP9, DPPA2, DPPA3, DPY19L1, DPYSL4, DPYSL5, DRC11, DRC9, DRD1, DRD2, DRD5,
DRG2, DSCAM, DTNB, DUSP2, DYNC1LI1, DYNC2I2, DYNLL2, DYNLT1, DYNLT2, DYRK1A, DYRK1B, DYRK3, DYSF, E2F2, E2F7, EBF4, EBI3, ECD, ECEL1, ECHDC1, ECPAS, EDA, EDN1, EDN2, EDN3,
EEA1, EEF1A2, EEF1B2, EEF2KMT, EEFSEC, EFCAB6, EFHB, EFL1, EFNA2, EFNB3, EGR1, EGR4, EID2, EIF3D, EIF3K, EIF3M, EIF4ENIF1, EIF4G3, EIPR1, ELAVL2, ELAVL3, ELAVL4, ELFN1, ELFN2, ELMO1,
ELOVL2, EMILIN1, ENC1, ENDOV, ENOX1, ENPP3, ENPP7, ENTPD2, EPB41L3, EPC2, EPCAM, EPHA10, EPHA4, EPHA7, EPHA8, EPM2A, EPN2, EPOP, EPS8L1, EPX, ERC2, ERCC1, ERG, ERICH2, ERICH3,
ERMARD, ESPN, ESRP1, ESRRB, ESS2, ESYT1, ETFB, EVC, EXOC3L1, EXOC4, EXOSC2, EXOSC5, EXTL3, EYA2, F12, FA2H, FADS1, FADS2, FAM114A2, FAM13C, FAM161A, FAM163B, FAM241B, FAM53A, FAM78B,
FBXL18, FBXL6, FBXO2, FBXO31, FBXO39, FBXO41, FBXO7, FBXW11, FBXW7, FCGR1A, FEM1A, FES, FEV, FGD2, FGD3, FGF12, FGF14, FGF18, FGF20, FGF9, FGFBP3, FGG, FHIT, FHL3, FHOD3,
FIBP, FIG4, FIGN, FIS1, FITM2, FIZ1, FKBP10, FLACC1, FLNB, FLRT1, FLRT2, FLT4, FNBP1L, FNDC5, FNTB, FOSB, FOXA2, FOXB1, FOXB2, FOXD1, FOXI2, FOXK1, FOXN3, FOXO6, FOXP4,
FSTL4, FSTL5, FTL, FTMT, FUBP3, FXYD4, FXYD6, FZD10, FZD2, G0S2, GAB3, GABARAPL2, GABRA2, GABRB3, GABRD, GAD1, GAD2, GALK2, GALNT10, GALNT13, GALNT18, GALNT9, GALNTL5, GALR1, GARNL3,
GAS6, GAST, GATB, GBX1, GCC1, GCFC2, GDAP1, GDAP1L1, GDI2, GFI1B, GFM2, GFPT2, GHITM, GHSR, GID4, GIT1, GJA9, GJB5, GLI3, GLRA1, GLRA3, GLRB, GLRX3, GLT1D1, GMEB2,
GMNN, GNA13, GNA15, GNAO1, GNAS, GNB1, GNG2, GNG4, GNG8, GNL1, GNPTG, GNS, GOLGA5, GOLGA7B, GOSR2, GOT2, GP2, GP5, GPAM, GPANK1, GPATCH1, GPATCH2L, GPCPD1, GPIHBP1, GPM6A,
GPR12, GPR132, GPR149, GPR153, GPR158, GPR19, GPR26, GPR4, GPR6, GPRC5B, GPRIN1, GPS2, GPX5, GRAP2, GRB10, GRB14, GRIA2, GRID1, GRIK2, GRIK4, GRIK5, GRIN1, GRIN2A, GRIN2C, GRIP1,
GRIP2, GRIPAP1, GRK1, GRK6, GRM1, GRM4, GRM6, GRP, GSE1, GSPT1, GSX1, GTF2E1, GTF2H2, GTF3C5, GTPBP3, GTSF1L, GUCA2B, GUCY1A1, GUCY1B2, H2AC25, HACD2, HAGH, HAGHL, HAO1, HAP1,
HCK, HCLS1, HCN2, HCN3, HCRT, HDAC4, HELZ, HEMK1, HEPACAM, HES1, HES2, HES3, HHAT, HHATL, HIC1, HID1, HIF1AN, HIGD2A, HIPK3, HIRA, HK2, HK3, HKDC1, HLA-A, HLA-E,
HLCS, HLTF, HMBOX1, HMG20A, HMGB1, HMGB4, HMGN2, HMGN3, HMX1, HNF4A, HNRNPD, HOPX, HPCA, HPD, HRH2, HRH3, HS3ST3B1, HS6ST1, HSD17B12, HSD17B13, HSPA4, HTR1A, HTR3A, HTR5A, HTR6,
HUNK, IARS1, ID4, IER3IP1, IFNAR2, IFNG, IFT22, IFT27, IFT43, IFT56, IFTAP, IGF2BP1, IGFALS, IGFBPL1, IGSF21, IGSF3, IHH, IKBKB, IKBKG, IKZF4, IL10RB, IL11, IL12RB1, IL17RA, IL17RD,
IL22, IL27RA, IL3, IL6R, IL7, ILF3, IMMP2L, INA, INCENP, INF2, INHBB, INPP4A, INPP5F, INSYN1, INTS14, INTS5, INTS6, INTS8, IP6K2, IPMK, IPO13, IQCB1, IQCF4P, IQCJ, IQSEC1,
IQSEC3, IRF2BPL, IRX2, IRX4, ISCA1, ITPR2, ITPR3, ITPRID2, ITSN1, IWS1, JADE2, JAG2, JAKMIP1, JAM2, JAM3, JCHAIN, JPH2, JPH3, JPH4, JRK, KANK1, KATNA1, KAZALD1, KAZN, KBTBD4,
KBTBD8, KCNAB2, KCNB1, KCNC1, KCNC2, KCND3, KCNH1, KCNH5, KCNH6, KCNIP1, KCNIP2, KCNJ15, KCNJ6, KCNK10, KCNK12, KCNK3, KCNK5, KCNMB2, KCNN4, KCNQ2, KCNRG, KCNS2, KCNT1, KCTD10, KCTD13,
KCTD5, KDM5D, KDM7A, KHDRBS3, KIAA0319L, KIAA0513, KIAA0930, KIAA2013, KIF11, KIF12, KIF13A, KIF5A, KIR3DL2, KIRREL1, KIRREL3, KISS1R, KIZ, KLC1, KLF13, KLF17, KLF3, KLF6, KLF7, KLF9, KLHL7,
KLHL8, KLKB1, KMT5B, KMT5C, KNCN, KNOP1, KPNB1, KPTN, KRABD3, KRT14, KRT76, KRT77, KRT86, KRTAP12-1, KY, L1CAM, L3MBTL4, LAMB3, LAMC3, LAMP5, LARP4B, LBX1, LBX2, LDAH, LEMD1,
LEMD2, LEP, LETM2, LETMD1, LGALS3, LGI2, LGMN, LGR5, LGTN, LHFPL4, LHFPL5, LHX1, LHX2, LHX3, LHX4, LHX5, LIMK1, LIN28A, LIN28B, LIN54, LINGO1, LINGO2, LIPI, LMO1, LMO3,
LOC101928991, LOC102288414, LOC728392, LPAR3, LRATD1, LRFN1, LRFN2, LRFN3, LRIG3, LRIT2, LRP1, LRP11, LRP1B, LRPPRC, LRR1, LRRC15, LRRC4C, LRRC61, LRRN2, LRRN3, LRRTM4, LRTM2, LSG1, LUC7L3, LY6G5C,
LY6G6C, LY6H, LYPD4, LYPD6B, LYPLA1, LYSMD3, LZIC, LZTS2, MACROD1, MACROH2A1, MAD1L1, MADD, MAEA, MAFB, MAGI1, MAMDC2, MAN1B1, MAN2A2, MAN2B2, MAN2C1, MANEAL, MANF, MAP1B, MAP1LC3B, MAP2K4,
MAP2K5, MAP3K14, MAP3K7, MAP3K9, MAP4K1, MAPK11, MAPK1IP1L, MAPK8IP1, MAPK8IP2, MAPKAP1, MAPKAPK2, MAPRE3, MAPT, MARCO, MASP2, MAST1, MAT2B, MATN1, MB21D2, MBP, MC3R, MC4R, MCC, MCHR1, MCPH1,
MDGA2, MDH1B, MED10, MED13L, MED18, MED23, MED27, MEF2D, MEGF11, MELK, METRN, METTL13, METTL2A, MFAP3, MFNG, MGAT3, MGAT5B, MICU1, MIMS2, MINAR1, MKLN1, MKRN2, MMP24, MMS22L, MOB3C,
MOBP, MORC1, MOV10, MPLKIP, MPPED1, MPRIP, MPV17, MPV17L, MRAS, MRM1, MRPL10, MRPL17, MRPL39, MRPL58, MRPS33, MRPS5, MRPS6, MRTO4, MSH6, MSI2, MSL1, MSRA, MSRB2, MSX1, MSX2,
MTA1, MTCL1, MTERF2, MTFP1, MTHFS, MTMR14, MTMR3, MTMR9, MTNR1B, MTOR, MTUS2, MUL1, MUM1, MVB12B, MYCN, MYEF2, MYG1, MYH14, MYH2, MYO16, MYO18A, MYO3A, MYO5B, MYO9B, MYOD1,
MYRIP, MYT1, MYT1L, N4BP3, NAA35, NABP2, NAGPA, NAIP, NALF2, NANOG, NANOS2, NANP, NAPB, NAV1, NAV2, NAXE, NCALD, NCAM1, NCAN, NCBP2, NCK1, NCKAP1L, NCLN, NCOA5, NCR1,
NCS1, NDST1, NDUFA12, NDUFAF3, NDUFB3, NDUFS1, NDUFS3, NEBL, NECTIN1, NECTIN2, NEDD1, NEDD4L, NEDD9, NEFL, NEFM, NEK11, NEK6, NELFB, NELL1, NELL2, NEO1, NEUROD1, NEUROD2, NEUROD4, NEUROG3,
NF2, NFAM1, NFASC, NFAT5, NFE2L1, NFIC, NGDN, NHLRC1, NINJ2, NIPBL, NKAIN3, NKAIN4, NKX3-2, NLK, NLRP14, NLRP4, NLRP5, NMNAT1, NMNAT2, NMS, NMUR2, NOA1, NOS1, NOS2, NPAS1,
NPAS4, NPC1, NPC2, NPDC1, NPEPL1, NPHP3, NPHS1, NPLOC4, NPM2, NPPA, NPPB, NPTX1, NPTX2, NPTXR, NPY2R, NR1D1, NR2C1, NR2E1, NR2F1, NR4A1, NR5A2, NRCAM, NRF1, NRG3, NRIP3,
NRSN1, NRXN1, NRXN2, NRXN3, NSA2, NSF, NSG1, NSL1, NSUN2, NSUN3, NT5C3B, NTM, NTN1, NTRK2, NTRK3, NTSR2, NUCB2, NUDT15, NUDT3, NUDT4, NUP210, NUP43, NUP54, NUPR2, NVL,
NWD1, NXNL2, NXPE4, NXPH1, NXPH2, OCLN, OGDH, OLFM1, OLFM3, OLFM4, OLIG1, OMA1, ONECUT1, ONECUT2, OPRL1, OPRM1, OR13C3, OR1D2, OR2B11, OR9K2, ORC5, ORM1, OS9, OSBP2, OSBPL2,
OSBPL3, OSMR, OTOA, OTOG, OTOP3, OTOR, OTP, OTUD7A, OVCA2, P4HTM, PACRGL, PADI4, PAFAH1B3, PAH, PANK1, PAPOLA, PAQR7, PAQR9, PARD3, PARG, PARM1, PARP1, PARVB, PARVG, PATL1,
PAX2, PAX4, PAX7, PAX8, PAXIP1, PBX3, PCBD1, PCBP3, PCDH1, PCDH17, PCDH7, PCDH8, PCDHA1, PCDHA2, PCDHAC1, PCDHB3, PCDHGA10, PCDHGA5, PCGF5, PCIF1, PCMT1, PCNX4, PCSK1, PCSK2, PDCD6IP,
PDE2A, PDE4D, PDE4DIP, PDE5A, PDGFC, PDIA5, PDLIM4, PDPN, PDSS1, PDYN, PEPD, PEX2, PEX3, PFKM, PGBD5, PGBDF, PGGT1B, PGK2, PGLYRP3, PGLYRP4, PGM1, PHACTR1, PHACTR3, PHF12, PHF2,
PHF24, PHKB, PHYHIPL, PIGQ, PIGS, PIGV, PIK3AP1, PIK3CB, PIK3R1, PIM3, PIP5K1A, PIPOX, PITPNM2, PITPNM3, PITX1, PIWIL1, PJA1, PJA2, PKD1L2, PKDCC, PKNOX1, PLA2G6, PLAT, PLCD4, PLCE1,
PLCG2, PLCH2, PLD5, PLEK, PLEKHB2, PLEKHF2, PLET1, PLOD3, PLPP3, PLPPR1, PLS3, PLTP, PLXDC2, PLXNA1, PLXNA2, PLXNA4, PMAIP1, PMM2, PNMA2, PNPLA3, PODXL, POGK, POLN, POLQ, POLR1B,
POLR2B, POLR3B, POLR3K, POMC, POMGNT2, POP5, POR, POU2F2, POU3F2, POU4F2, PPARGC1B, PPFIA2, PPFIA3, PPIH, PPIP5K1, PPL, PPM1B, PPM1E, PPME1, PPP1R13L, PPP1R16B, PPP1R26, PPP1R3C, PPP2R2C, PPP2R5C,
PPP3CA, PPP4R4, PPP6C, PPT2, PRDM1, PRDM16, PRELID3B, PREX2, PRIMA1, PRKAR2A, PRKCA, PRKCB, PRKCE, PRKCZ, PRKD2, PRKG1, PRM1, PRMT6, PRMT8, PRND, PROC, PRODH, PROM2, PROX2, PRPH2,
PRR14, PRR5L, PRRC2A, PRSS27, PSD, PSD2, PSD3, PSMB2, PSMD11, PSMF1, PSMG3, PTEN, PTF1A, PTGES, PTGIS, PTGR2, PTHLH, PTK2B, PTPN11, PTPRD, PTPRF, PTPRM, PTPRN, PTPRN2, PTPRR,
PTPRT, PTPRU, PURA, PUS3, PUS7L, QKI, QPCTL, QSOX2, QTRT1, QTRT2, RAB11FIP4, RAB28, RAB33B, RAB35, RAB37, RAB39A, RAB39B, RAB3C, RAB44, RAB4A, RAB5C, RAB7A, RABAC1, RABEP2, RABGAP1L,
RAC2, RACGAP1, RACK1, RAD18, RAD51, RAD54L2, RAF1, RAI2, RALGAPA1, RALGAPA2, RALGPS2, RAMP2, RAP1GAP2, RAPGEF1, RAPGEF6, RARS1, RASGEF1B, RASL10B, RASSF2, RASSF3, RBBP6, RBCK1, RBFA, RBFOX1, RBM19,
RBMS3, RBMX, RBMXL2, RBMY1A1, RBP7, RCHY1, RDH13, RDH16, RDM1, REEP2, RELL2, RELN, RESP18, REST, RETREG1, RETREG3, REXO2, REXO4, RFX4, RFXANK, RGMB, RGR, RGS17, RGS18, RGS20,
RGS7, RGS9, RHBDL3, RHBG, RHCG, RHOT1, RHPN1, RIC3, RIIAD1, RIMS2, RIMS3, RIMS4, RIPPLY3, RLIM, RMND5B, RNASEH1, RND1, RNF125, RNF145, RNF32, RNF38, RNF6, RNPS1, ROBO2, ROM1,
ROPN1L, RORA, RPAP3, RPE, RPH3A, RPL13, RPL14, RPL21, RPL22, RPL26, RPL29, RPL38, RPL7L1, RPLP1, RPP25, RPRM, RPRML, RPS15A, RPS19BP1, RPS21, RPS7, RPTOR, RPUSD4, RRAGC, RTBDN,
RTL5, RTL6, RTL9, RTN1, RTN2, RTN4R, RTP1, RTTN, RUFY1, RUNDC3A, RUNX1T1, RXFP2, RXFP3, RXRA, RXRB, RYBP, RYR2, S1PR3, S1PR4, SAG, SALL1, SALL3, SAMD14, SAMD3, SAP30,
SARM1, SATB2, SAXO2, SAXO4, SBK1, SC5D, SCAMP5, SCAP, SCARB2, SCD, SCEL, SCG3, SCGN, SCMH1, SCML2, SCN10A, SCN3B, SCNN1G, SCRT1, SCUBE1, SDHAF1, SDK1, SEC11C, SEC14L1, SEC14L3,
SEC16B, SEC22B, SEC23IP, SEL1L, SELP, SEMA4F, SEMA5B, SEMA6A, SEMA6D, SEMA7A, SENP1, SENP2, SESN2, SETX, SEZ6, SEZ6L2, SF3B5, SFRP2, SFSWAP, SFXN1, SGCB, SGCD, SGCZ, SGPP1, SGSM1,
SGTA, SH2D3C, SH2D4B, SH3GL3, SH3PXD2B, SHARPIN, SHFL, SHH, SHMT1, SHMT2, SHOX2, SHPK, SHQ1, SHROOM3, SIGLEC8, SIK1, SIK2, SIRT7, SIX6, SKAP1, SKOR1, SLC10A7, SLC12A5, SLC12A7, SLC13A3,
SLC16A14, SLC16A9, SLC17A6, SLC18A1, SLC1A3, SLC24A5, SLC25A21, SLC25A26, SLC25A27, SLC25A30, SLC25A33, SLC25A40, SLC26A11, SLC26A4, SLC26A5, SLC26A7, SLC26A9, SLC27A4, SLC28A3, SLC29A1, SLC2A1, SLC2A9, SLC30A5, SLC31A2, SLC32A1,
SLC33A2, SLC35B4, SLC35C1, SLC35F3, SLC35F4, SLC35H1, SLC37A3, SLC39A3, SLC39A4, SLC4A1, SLC4A1AP, SLC4A8, SLC4A9, SLC52A3, SLC5A11, SLC5A5, SLC6A11, SLC6A17, SLC6A5, SLC7A14, SLC8A1, SLC8A2, SLC8A3, SLC9A7, SLC9A8,
SLC9A9, SLCO2B1, SLCO4A1, SLCO5A1, SLIT1, SLIT2, SLITRK1, SMAD2, SMAD5, SMARCAL1, SMARCC1, SMARCD3, SMARCE1, SMIM14, SNAP25, SNCAIP, SNCB, SND1, SNED1, SNPH, SNRK, SNTA1, SNTG1, SNTG2, SNU13,
SNURF, SNX1, SNX2, SNX29, SOBP, SOHLH1, SORBS1, SORBS3, SORCS1, SORCS2, SORCS3, SORL1, SOX1, SP110, SP4, SPACA7, SPAG9, SPATA16, SPATA19, SPATA2, SPATA20, SPATA24, SPATA32, SPATA7, SPATS1,
SPDEF, SPG7, SPINK2, SPIRE2, SPNS3, SPOCK1, SPOCK3, SPPL2B, SPPL2C, SPRED3, SPSB1, SPTBN4, SPTLC3, SRC, SRD5A1, SRM, SRP54, SRPK1, SRRM4, SRXN1, SS18, SSR2, SST, SSTR3, SSTR4,
SSU72, SSX9P, ST18, ST3GAL3, ST6GAL1, ST6GALNAC2, ST6GALNAC3, ST6GALNAC5, ST7, ST8SIA1, ST8SIA3, ST8SIA5, STAB2, STAG1, STAMBP, STAT5B, STC2, STEAP3, STK17B, STK32C, STK35, STK38, STMN1, STMN2, STMN3,
STMN4, STOML2, STRA6, STX16, STX18, STX1A, SUCLG2, SUDS3, SULT4A1, SUOX, SUPT5H, SUPT7L, SVOP, SWT1, SYCN, SYN2, SYNDIG1L, SYP, SYPL2, SYT1, SYT13, SYT14, SYT17, SYT3, SYT4,
SYT5, SYT9, TAC1, TAC4, TACSTD2, TADA1, TADA3, TAF1B, TAFA1, TAGAP, TAMALIN, TAS1R3, TASP1, TBC1D1, TBC1D19, TBC1D2, TBC1D20, TBC1D22A, TBC1D7, TBCB, TBCD, TBCEL, TBK1, TBKBP1, TBL1XR1,
TBL2, TBX19, TBX20, TBX21, TBX3, TCAIM, TCERG1, TCERG1L, TCF20, TCF7, TCL1A, TEAD1, TEF, TEFM, TEKT1, TENM2, TENM4, TERF2IP, TEX101, TEX2, TEX264, TFAP2C, TFAP2D, TFCP2L1, THNSL1,
THOC5, THUMPD3, THY1, TIGD3, TIMELESS, TIMM29, TIMM8A, TLE3, TLK2, TLL1, TLL2, TLR9, TLX1, TM9SF3, TMC1, TMC7, TMCC3, TMCO4, TMED4, TMED9, TMEM106A, TMEM108, TMEM114, TMEM120A, TMEM121,
TMEM121B, TMEM126A, TMEM126B, TMEM128, TMEM130, TMEM132D, TMEM132E, TMEM144, TMEM151A, TMEM151B, TMEM161B, TMEM17, TMEM174, TMEM179, TMEM18, TMEM198, TMEM200A, TMEM222, TMEM232, TMEM242, TMEM40, TMEM41A, TMEM43, TMEM51, TMEM63C,
TMEM68, TMEM86B, TMEM98, TMIE, TMPO, TMPRSS13, TMPRSS5, TMTC1, TNFRSF11A, TNFRSF17, TNFRSF8, TNFSF10, TNNI3K, TNR, TNRC18, TOB2, TOP1, TOP3B, TOR1AIP1, TOR1B, TP53I11, TP53INP1, TP53RK, TP73, TPH2,
TPK1, TPP1, TPPP, TPRA1, TPT1, TRAF1, TRAPPC8, TRAPPC9, TRERF1, TRHDE, TRIM17, TRIM27, TRIM28, TRIM29, TRIM31, TRIM36, TRIM44, TRIM60, TRIM61, TRIM62, TRIM66, TRIM9, TRIP12, TRMT44, TRMT61A,
TRPC3, TRPC7, TRPM1, TRPM3, TSEN2, TSGA13, TSKU, TSN, TSNAX, TSPAN10, TSPAN15, TSPAN17, TSPEAR, TSSK2, TTBK1, TTC14, TTC22, TTC29, TTC39B, TTC39C, TTC4, TTC8, TTI1, TTL, TTLL1,
TUBB3, TUBG1, TUBGCP3, TULP4, TUSC3, TWIST2, TWNK, TXNRD1, TYRP1, TYW1, UBA5, UBASH3A, UBE2E1, UBE2G2, UBE2J2, UBE2S, UBE3B, UBIAD1, UBLCP1, UBR2, UBXN10, UCK2, UCN, UGT3A1, UGT3A2,
ULK1, UMODL1, UNC13A, UNC5A, UNC5B, UNC5C, UNC5CL, UNC5D, UNCX, UPF1, UPP2, URI1, USP12, USP15, USP37, USP46, USP47, USP9Y, USPL1, UTP11, UTP25, UTP3, UTY, UXS1, VAMP3,
VAPB, VASH1, VAT1L, VEPH1, VKORC1L1, VPREB1, VPS13A, VPS25, VPS26C, VPS33A, VPS37B, VPS52, VRK1, VRK3, VSTM2B, VSTM2L, VTI1A, VWA3B, VWC2L, WAPL, WARS1, WASF1, WASF3, WDR1, WDR11,
WDR24, WDR25, WDR72, WFS1, WHRN, WIPI2, WNT1, WNT11, WNT3A, WNT7B, WNT8B, WRAP73, WSCD2, WWP2, XCL1, XKR4, XKR6, XKR7, XPO1, XPO6, XPO7, XYLB, YIF1A, YJU2, YJU2B,
YKT6, YTHDF1, YWHAH, YWHAQ, YY1, ZAP70, ZBTB16, ZBTB18, ZBTB20, ZBTB45, ZBTB49, ZC3H10, ZC3H11A, ZC3H12A, ZC3H3, ZC3HAV1, ZCCHC14, ZCCHC7, ZDHHC2, ZDHHC4, ZDHHC6, ZDHHC7, ZFAND2A, ZFAND3, ZFAT,
ZFHX2, ZFP2, ZFP37, ZFPM1, ZFYVE28, ZIK1, ZMAT4, ZMIZ1, ZMPSTE24, ZNF175, ZNF2, ZNF207, ZNF208, ZNF219, ZNF281, ZNF3, ZNF322, ZNF326, ZNF410, ZNF423, ZNF454, ZNF471, ZNF516, ZNF536, ZNF579,
ZNF638, ZNF646, ZNF653, ZNF654, ZNF665, ZNF668, ZNF672, ZNF689, ZNF704, ZNF787, ZNF821, ZNF865, ZNF91, ZNHIT1, ZNHIT3, ZSCAN10, ZSWIM5
